Organism: Macaca mulatta
Source: Gene Ontology annotations
Aspect: molecular function
Evidence codes: IBA biological aspect of ancestor; IEA electronic annotation

Genes annotated directly (1):
- XXYLT1 (xyloside xylosyltransferase 1): enables, IBA; IEA

GO term: xylosyl alpha-1,3-xylosyltransferase activity
Catalyzes the reaction: UDP-alpha-D-xylose + [protein with EGF-like domain]-3-O-(alpha-D-xylosyl-(1->3)-beta-D-glucosyl)-L-serine = UDP + [protein with EGF-like domain]-3-O-(alpha-D-xylosyl-(1->3)-alpha-D-xylosyl-(1->3)-beta-D-glucosyl)-L-serine. The enzyme, found in animals and insects, is involved in the biosynthesis of the alpha-D-xylosyl-(1->3)-alpha-D-xylosyl-(1->3)- beta-D-glucosyl trisaccharide on epidermal growth factor-like (EGF- like) domains.
Identifier: GO:0140560
Parent terms: is a UDP-xylosyltransferase activity
